Organism: Bos taurus
Source: Gene Ontology annotations
Aspect: molecular function
Evidence codes: IEA electronic annotation

Genes annotated directly: enables, IEA (10):
NME2 AK2 AK1 AK9 CMPK1 AK3 AK4 AK5 AK7 AK8

Further genes annotated to more specific terms (24):
- DTYMK (deoxythymidylate kinase)
- NT5C2 (5'-nucleotidase, cytosolic II)
- NOL9 (nucleolar protein 9)
- NME1 (non-metastatic cells 1, protein (NM23A) expressed in)
- NME7 (NME/NM23 family member 7)
- DGUOK (deoxyguanosine kinase)
- ADK (adenosine kinase)
- UCK1 (uridine-cytidine kinase 1)
- NME3 (NME/NM23 nucleoside diphosphate kinase 3)
- GUK1 (guanylate kinase 1)
- NME4 (NME/NM23 nucleoside diphosphate kinase 4)
- PNKP (polynucleotide kinase 3'-phosphatase)
- CLP1 (cleavage factor polyribonucleotide kinase subunit 1)
- UCK2 (uridine-cytidine kinase 2)
- N4BP2 (NEDD4 binding protein 2)
- NME6 (NME/NM23 nucleoside diphosphate kinase 6)
- UCKL1 (uridine-cytidine kinase 1 like 1)
- TK2 (thymidine kinase 2)
- TK1 (thymidine kinase 1)
- NME9 (NME/NM23 family member 9)
- CMPK2 (cytidine/uridine monophosphate kinase 2)
- DCK (deoxycytidine kinase)
- NME5 (NME/NM23 family member 5)
- AK6 (adenylate kinase 6)

GO term: nucleobase-containing compound kinase activity
Catalysis of the transfer of a phosphate group, usually from ATP or GTP, to a nucleobase, nucleoside, nucleotide or polynucleotide substrate.
Identifier: GO:0019205
Parent terms: is a kinase activity
Child terms with annotated genes: nucleoside diphosphate kinase activity (16); deoxynucleoside kinase activity (4); nucleoside kinase activity (6); nucleoside triphosphate adenylate kinase activity (2); deoxynucleoside phosphate kinase activity, ATP as phosphate donor (6); nucleoside monophosphate kinase activity (12); nucleoside phosphotransferase activity (1); polynucleotide 5'-hydroxyl-kinase activity (4)
